Gene set: globulin
Species: Homo sapiens
Database: Harmonizome dataset GeneRIF Biological Term Annotations
Set type: biological term
Association: gene-biological term associations from literature-supported statements describing functions of genes
Measurement: association by literature curation

Genes (34):
ALB, APOA1, AR, CASP3, CAV1, CYP2D6, DSG3, ELANE, ENO2, GC, HBB, HFE, HMGCR, HNF4A, IDO1, IFNL3, IRS1, KIR2DL3, NPPB, NR3C1, PKP3, PROS1, S100A8, S100A9, SERPINA6,
SERPINA7, SHBG, SNAP25, SRC, TFPI, TFRC, THY1, TTR, ZAN
